Organism: Homo sapiens
Source: Orphanet rare diseases and associated genes

Associated genes (1):
- GRIN2A (glutamate ionotropic receptor NMDA type subunit 2A): disease-causing germline mutation(s), PMID:23933820 PMID:23933819 PMID:23933818

Disease: Landau-Kleffner syndrome
A rare form of epileptic encephalopathy with spike-wave activation in sleep (EE-SWAS) characterized by various combinations of acquired cognitive, language, behavioral, and motor deficits associated with marked spike- and- wave activation in sleep. In Landau-Kleffner syndrome (LKS), receptive language is mainly affected, with an acquired auditory verbal agnosia.
Identifier: ORPHA:98818
Parent terms: is a Childhood-onset epilepsy syndrome
